Abderhalden-Kaufmann-Lignac Syndrome
Homo sapiens, Rat Genome Database disease ontology annotations

Identifier: DOID:9004409
Synonyms: Abderhalden-Lignac-Kaufmann disease
Parent terms: is a cystinosis; is a syndrome
Evidence codes: IAGP association of genotype and phenotype

Genes annotated directly (2):
- CTNS-AS1 (CTNS antisense RNA 1): IAGP from ClinVar PMID:28492532
- CTNS (cystinosin, lysosomal cystine transporter): IAGP from ClinVar; IAGP from ClinVar PMID:12204010; IAGP from ClinVar PMID:25741868; 1 more
